Organism: Mus musculus
Source: MSigDB 2026.2.Mm, GO biological process

Members (77):
Abcb7, Abcc1, Abcc9, Abcd1, Abcd2, Abcg2, Acox1, Adcy10, Adgrb1, Ahr, Alox12, Alox5, Arg2, Blvra, Blvrb, Car3, Ccn6, Cd36, Cflar, Clcn3, Cldn17, Ctns, Cyba, Cybb, Cyp1a1,
Cyp1a2, Cysltr1, Dmd, Duox1, Duox2, Duoxa1, Duoxa2, Fas, Foxo3, Fyn, Gbf1, Grin1, Hbp1, Hdac4, Hif1a, Hspd1, Hvcn1, Il4, Inava, Ins1, Ins2, Lcn2, Letmd1, Lipa, Mfn2,
Mpv17l, Ncf1, Ncf2, Ndufa4l2, Ndufc2, Nox4, Ogt, Park7, Pikfyve, Plcg2, Ppara, Prkn, Ptgr1, Rab27a, Rhoa, Sirt1, Slc25a33, Slc5a3, Smarca4, Sod1, Sod2, Sphk2, Stat3, Tlr4, Tlr6,
Ucp1, Zfp13

Set: GOBP_REACTIVE_OXYGEN_SPECIES_BIOSYNTHETIC_PROCESS
reactive oxygen species biosynthetic process
Exact source: GO:1903409
